NCIH2085
Homo sapiens, Harmonizome dataset CCLE Cell Line Gene Expression Profiles

disease: adenocarcinoma; non-small cell lung cancer (Cell Line Ontology, CLO_0008047)

Set type: cell line
Association: gene-cell line associations by differential expression of gene across cell lines
Measurement: gene expression by microarray

High expression (290):
RBPJL, DDI1, FSCB, SLC27A6, PSG4, PRPS1L1, MMP9, PRR30, SLC18A3, CYP7B1, LINC00312, LINC00301, LMCD1, PCDHA5, LIPJ, FAM187B, KISS1, NT5C1A, CLDN6, ODAPH, DKFZp434L192, OR2W1, SLC7A4, EDDM3A, OR5P3,
SLC2A11, WDR62, DUSP21, GJD2, PCDHGC5, LINC00901, IGHV3-73, CTAGE11P, LOC284294, C8orf58, SUN5, LOC285768, ADRA2B, BANF2, NALCN, OR2K2, SDF2L1, NUAK2, SLC5A6, ZP2, SLC1A6, SMCO3, FOXP3, TREML1, KPLCE,
AFAP1L1, YDJC, CDC45, PCDHGC4, ZNF334, LELP1, HTR6, LOC284950, WNT6, C1QTNF7, CPO, DRC11, NOG, CDA, DCUN1D4, SLC5A2, KRT35, C15orf32, SPATA46, CDK15, LINC00687, MRPS22, MATN1, GORASP1, LOC285423,
C4BPB, ASPG, R3HDML, SELE, SLC7A6OS, ACTA1, SLC1A3, ALPP, CCL8, ANP32D, LOC100506403, ZSCAN20, KCNA7, MYO16, C11orf40, STXBP6, UTF1, HCRTR2, FLVCR2, JPH2, FZD2, GJA5, SLC12A9, CAGE1, IFNK,
UFD1, LOC100506558, TRAJ28, C3orf49, IQCF2, MROH9, GABBR2, SPATA25, ASB17, L1TD1, PDGFRL, LPIN3, ANOS1, FANCA, RIPOR1, ZNF625, DDX27, TRAV40, RPL3L, ACHE, ASB10, GPR21, CLIC3, PP14571, STYK1,
TSPAN2, CLXN, SMYD2, TINCR, USP46, FIRRM, DIAPH3, GNAO1-AS1, MBD3L1, STAC, APOA5, CYP2A6, ADRA1B, ADAMTSL4, KERA, MOB3B, C17orf78, CRYBA1, HECW1-IT1, PCDHGA1, TUFT1, NEURL1, ADM, KANK4, ETNK2,
SNTN, LOC100506016, GRHL2, CD300LD-AS1, DEFB121, LINC02880, MAP3K14, ZDHHC18, BCAR4, OSR2, ATP8B5P, TES, ASZ1, TNNT2, LOC285740, DLGAP2, PEBP4, HEXA-AS1, SLC9A3, KIAA1755, LINC00593, PRPS1, ARHGAP33, TBX19, UBE2L3,
TNNT3, PNLIPRP1, CCDC89, FCHSD1, GREB1L, TAC3, C10orf71, SPMAP1, LOC388942, LOC100507277, COG4, TBC1D26, PRSS50, FLJ39080, WFIKKN2, ABCB11, MGAT5B, FIP1L1, TIPARP-AS1, SLAMF8, SEMA5A, STAG3L4, PRDM6, MARVELD3, PKD1L2,
GALR2, LZTR1, CCK, THRB, PEG3-AS1, TCP11L1, IQCF3, LOC100506675, OR3A3, HYAL4, SERPINB12, LCN8, MYOD1, CEACAM3, DGCR8, RP1L1, PLA2R1, GAL3ST3, PXDNL, CST9L, CASR, DYNLT2, GLYAT, ZBTB7C-AS2, DIRC1,
TMEM14C, CSRNP1, KRT32, WNT10A, CATSPERD, INHA, SLC4A3, LOC286059, RAB9BP1, TTTY14, ZSWIM1, PLD5, GRIN3B, C1orf105, ZBED6, GRK1, SRGAP2, GTPBP6, AOC4P, LOC100130815, RTL10, SLC13A2, PSG9, ZNF880, DEFB129,
LAIR2, KLHL17, HIC2, ARHGEF10, UTY, DDT, FLNB, IQCF5, SERPING1, ASIC5, SCD5, PLA2G7, SHCBP1L, FBXO39, CALHM4, CAPN6, BCORP1, PRND, CALHM3, ZIM2, DAPK1, PRM2, NHEG1, CRYBG2, SEC14L3,
ARHGAP23, SPPL2C, MRPL40, PLEKHF1, HTRA4, KRABD1-AS1, PTH1R, SERPINA10, ALS2CL, ANKMY1, SLC19A3, ZNF600, PAQR7, EXOC1, TCF7L1

Low expression (176):
KRTAP4-11, CCL25, MTRES1, TOMM40L, MARF1, RNF41, PCTP, LOC727924, ASF1A, HMG20A, RNF215, MID1IP1, API5, CSTF2T, PTCHD4, ZFAND5, H2AP, PPY2P, ART3, FIGLA, ZNF536, ADO, RXFP3, PCBP1, RAB7A,
DHFR2, FER1L6-AS1, FPGS, NINJ1, SLC33A1, CARNS1, ETFRF1, XIAP, TRANK1, CACNG3, RHPN1-AS1, RFK, G6PC2, SCGB3A2, NCBP2, CYP2C19, PDHX, ABHD17B, ADGRD1, HAPSTR1, PGLYRP1, DSG1, STEEP1, REG1CP, NLRX1,
PCDHB17P, ZNF319, GEMIN8, PTAR1, ATXN8OS, CARNMT1, PRMT6, HEXD, COX7B, MRGPRG-AS1, C1D, VIL1, C11orf58, EAF1, GLI1, CSK, ARF3, CDC37L1, SLC4A9, MOGAT3, ELK1, NDUFA1, PTP4A1, CYSLTR1, CRNKL1,
ZBTB33, KRTAP3-2, NQO1, COPZ2, MFSD2A, CFAP161, TBC1D10B, OR10A5, KCTD5, THUMPD1, FN3K, SRY, MEPE, RNF10, SIAH1, DTWD1, MIDN, GNMT, COL22A1, COG7, CLHC1, PHF6, LRRC66, PTH, EFR3B,
CNBP, MYH13, ABCC11, ATP10A, PARPBP, MYL11, VPS13A, IREB2, RAVER1, UBALD1, LRRC56, ARIH1, PGGT1B, SPNS3, POLN, FBXL15, AGPAT3, LRRC27, MIXL1, M1AP, SIAH2, METTL15, KCNA2, ZSCAN10, C11orf71,
PDCD7, RPGR, LOC154872, GPD1L, IPCEF1, TAS2R8, COL4A5, CRADD, LOC100506358, EIF2S3, FPR3, PHRF1, ENPP2, UCK1, COQ9, FUBP3, PACRGL, ARPP19, TCN1, NRBF2, PPP1R2, TREX1, FSIP1, PCNP, PPM1B,
YBEY, TAPBPL, RRN3, MORC3, NAPG, ZNF41, MLLT3, LOC388780, TGM6, GANC, TMEM250, C9orf85, R3HDM2, LEO1, TSSK4, ERBB4, VAMP4, CBR4, ZBTB6, ARMH3, ACADL, AIRE, ENTPD6, PLA2G2E, ATG4D,
PCP4
